Decreased circulating IgG4 concentration
Homo sapiens, Human Phenotype Ontology gene annotations

A reduction in immunoglobulin levels of the IgG4 subclass in the blood circulation.

Identifier: HP:0032138
Synonyms: Decreased circulating IgG4 level; Decreased IgG4 level in blood
Parent terms: is a Decreased circulating IgG subclass concentration
Child terms with annotated genes: Chronic absent circulating IgG4 (1)

Genes with this phenotype in their diseases (2):
- IKZF2 (IKAROS family zinc finger 2): immunodysregulation with variable immunodeficiency and autoimmunity (OMIM:621233, 2/2)
- SH3KBP1 (SH3 domain containing kinase binding protein 1): immunodeficiency 61 (OMIM:300310, 2/2)

Further genes annotated to more specific terms (1):
CR2
